Organism: Homo sapiens
Source: Probes & Drugs

Targets (6):
- DPP4 (dipeptidyl peptidase 4): covalent; biochemical pActivity 9.07
- DPP7 (dipeptidyl peptidase 7): biochemical pActivity 5.81
- DPP8 (dipeptidyl peptidase 8): biochemical pActivity 6.21
- DPP9 (dipeptidyl peptidase 9): biochemical pActivity 6.97
- FAP (fibroblast activation protein alpha): biochemical pActivity 6.32
- PREP (prolyl endopeptidase): biochemical pActivity 5.56

Compound: PD140232
